Organism: Homo sapiens
Source: DisGeNET, all sources
Class: Finding

Score 0.1 to 0.3 (19):
- ASNS (asparagine synthetase (glutamine-hydrolyzing))
- FLNA (filamin A)
- INSR (insulin receptor)
- PDGFRB (platelet derived growth factor receptor beta)
- RPS6KA3 (ribosomal protein S6 kinase A3)
- EED (embryonic ectoderm development)
- HERC1 (HECT and RLD domain containing E3 ubiquitin protein ligase family member 1)
- FIBP (FGF1 intracellular binding protein)
- PIGL (phosphatidylinositol glycan anchor biosynthesis class L)
- AGPAT2 (1-acylglycerol-3-phosphate O-acyltransferase 2)
- POLR3A (RNA polymerase III subunit A)
- BSCL2 (BSCL2 lipid droplet biogenesis associated, seipin)
- SETD2 (SET domain containing 2, histone lysine methyltransferase)
- PACS1 (phosphofurin acidic cluster sorting protein 1)
- NSD1 (nuclear receptor binding SET domain protein 1)
- UPF3B (UPF3B regulator of nonsense mediated mRNA decay)
- GPR101 (G protein-coupled receptor 101)
- UBE3B (ubiquitin protein ligase E3B)
- RNU4ATAC (RNA, U4atac small nuclear)

Disease: Long foot
UMLS: C0576225
